Organism: Xenopus tropicalis
Source: Gene Ontology annotations
Aspect: molecular function
Evidence codes: IBA biological aspect of ancestor; IEA electronic annotation

Genes annotated directly (6):
- ptrh2: enables, IEA; IBA
- slc35b3 (solute carrier family 35 member B3): enables, IBA
- mrpl58 (mitochondrial ribosomal protein L58): enables, IEA; IBA
- ptrhd1: enables, IEA
- ptrh1: enables, IEA
- LOC100497652: enables, IEA; IBA

GO term: peptidyl-tRNA hydrolase activity
Catalysis of the reaction: an N-acyl-L-alpha-aminoacyl-tRNA + H2O = an N-acyl-L-amino acid + a tRNA + H+.
Identifier: GO:0004045
Synonyms: aminoacyl-tRNA hydrolase reaction
Parent terms: is a carboxylic ester hydrolase activity; is a catalytic activity, acting on a tRNA
